Organism: Sus scrofa
Source: Gene Ontology annotations
Aspect: biological process
Evidence codes: IBA biological aspect of ancestor; IEA electronic annotation

Genes annotated directly (2):
- LAT: involved in, IBA
- SIT1 (signaling threshold regulating transmembrane adaptor 1): involved in, IEA; IBA

Genes annotated directly: involved in, IEA (5):
- PAG1 (phosphoprotein membrane anchor with glycosphingolipid microdomains 1)
- CD4 (CD4 molecule)
- HHLA2 (HHLA2 member of B7 family)
- SPN (sialophorin)
- JAK3 (Janus kinase 3)

Further genes annotated to more specific terms (177):
ZBTB16, NKAP, JAK2, A0A8W4FF84, PLA2G2A, PRKAR1A, VAV1, PRELID1, SLA-DQB1, SOX4, NFKBIZ, IL15, IGFBP2, TYK2, KAT5, MDK, AGER, ZC3H8, B2M, CLPTM1, BRD2, P15983, ZMIZ1, DUSP10, ZBTB7B,
DOCK8, TFRC, PLA2G2D, IFNB1, CD1D, CD69, FYN, TNFRSF13C, PRKCQ, TIGIT, CD3E, IL6ST, XBP1, DLG5, TIPE2, PTPRC, SCRIB, RC3H2, CD80, LAPTM5, HSPD1, LGALS9, HLA-DOB, VNN1, PDCD1,
SOX12, CCDC88B, PLA2G2F, MAPK8IP1, FOXO3, TNFSF9, LAG3, HFE, LOC100736623, RIPK3, TBX21, STAT5A, LCK, FCHO1, TMIGD2, PDCD1LG2, SLA-DMB, CD274, LOC100739707, SMAD7, HSPH1, CD47, PYCARD, CD5, RC3H1,
IL21, ARG2, CYRIB, LEP, CD28, RARA, FOXJ1, IRF1, CAV1, RHOA, IL1B, FLOT2, DPP4, PRKAA1, IL29, HAVCR2, CTLA4, LOC102161654, A0A8W4FCP5, RHOH, IGF2, TGFB1, ABL1, CBL, IL12B,
XCL1, GATA3, PCK1, ICOSLG, LOC110255300, RAG1, IL27, LOC110258578, GLI3, LOXL3, FANCA, RASGRP1, DAPL1, FOXP3, IL4, TRAF6, SLAMF1, GLMN, AMBRA1, CCR2, ANXA1, CARD11, CD81, TNFRSF1B, IL4I1,
UFL1, FOXN1, ARG1, CD27, VSIR, PTPN22, ZP3, GPNMB, CD24, KLHL22, ZBTB1, ZP4, CD40LG, TMEM131L, ICOS, STAT5B, IL18, RUNX3, AP3B1, DUSP3, VCAM1, VTCN1, EP300, IL2RA, KLHL25,
IL6, P15980, FGL1, RASAL3, CD276, TNFSF11, EBI3, VSIG4, IL12A, TOX, IL23A, AIF1, SART1, IL2, NCK1, PTPN11, IL1A, P15981, FBXO38, PLA2G5, MALT1, CBFB, ASCL2, IHH, LAX1,
CD6, SHH

GO term: regulation of T cell activation
Any process that modulates the frequency, rate or extent of T cell activation.
Identifier: GO:0050863
Synonyms: regulation of T lymphocyte activation; regulation of T-cell activation; regulation of T-lymphocyte activation
Parent terms: is a regulation of lymphocyte activation
Regulates: regulates T cell activation
Child terms with annotated genes: regulation of T cell proliferation (83); regulation of T cell differentiation (68); regulation of alpha-beta T cell activation (50); regulation of gamma-delta T cell activation (1); negative regulation of T cell activation (60); positive regulation of T cell activation (122); regulation of T cell activation via T cell receptor contact with antigen bound to MHC molecule on antigen presenting cell (3)
